abnormal maternal decidual layer morphology
Mus musculus, Mouse Genome Informatics, Mammalian Phenotype annotations of single-gene genotypes

any structural anomaly of the maternal uterine-derived portion of the placenta

Identifier: MP:0004256
Parent terms: is a abnormal uterus morphology; is a abnormal placenta morphology
Child terms with annotated genes: abnormal placenta metrial gland morphology (16); abnormal decidua basalis morphology (4); abnormal decidua capsularis morphology (1); abnormal uterine spiral artery morphology (3)

Genes whose perturbation gives this phenotype (14):
- Akt1 (Akt serine/threonine kinase 1): Akt1<tm1Hem>/Akt1<tm1Hem> PMID:12783884
- Cbs (cystathionine beta-synthase): Cbs<tm1Unc>/Cbs<tm1Unc> PMID:16984962
- Comt (catechol-O-methyltransferase): Comt<tm1Kara>/Comt<tm1Kara> PMID:18469803
- Cr1l (complement C3b/C4b receptor 1 like): Cr1l<tm1Hmo>/Cr1l<tm1Hmo> PMID:10642554
- Egfr (epidermal growth factor receptor): Egfr<tm1Wag>/Egfr<tm1Wag> PMID:7618085
- Elavl1 (ELAV like RNA binding protein 1): Elavl1<tm1.2Dkon>/Elavl1<tm1.2Dkon> PMID:19307312
- Hcst (hematopoietic cell signal transducer): Hcst<tm1.1Cln>/Hcst<tm1.1Cln> PMID:15878887
- Ifng (interferon gamma): Ifng<tm1Ts>/Ifng<tm1Ts> PMID:10411532
- Ifngr1 (interferon gamma receptor 1): Ifngr1<tm1Agt>/Ifngr1<tm1Agt> PMID:10411532
- Il2rg (interleukin 2 receptor, gamma chain): Il2rg<tm1Sug>/Il2rg<tm1Sug> PMID:12069389
- Ptp4a2 (protein tyrosine phosphatase 4a2): Ptp4a2<Gt(AQ0673)Wtsi>/Ptp4a2<Gt(AQ0673)Wtsi> PMID:22791713
- Smchd1 (SMC hinge domain containing 1): Smchd1<MommeD1>/Smchd1<MommeD1> PMID:18425126
- Tyrobp (TYRO protein tyrosine kinase binding protein): Tyrobp<tm1.1Viv>/Tyrobp<tm1.1Viv> PMID:15878887
- Wnt6 (WNT family member 6): Wnt6<tm1Akis>/Wnt6<tm1Akis> PMID:23175771

Further genes annotated to more specific terms (10):
Adgrg6, Adm, Calcrl, Fbn1, Gab3, Il11ra1, Il15, Itgb7, Lif, Prl7d1
